# aminoacyl-tRNA deacylase activity

Organism: Xenopus laevis
Source: Gene Ontology annotations
Aspect: molecular function
Evidence codes: IEA electronic annotation

The hydrolysis of an incorrectly aminoacylated tRNA.

Genes annotated directly: enables, IEA (10):
- aarsd1.L (alanyl-tRNA synthetase domain containing 1 L homeolog)
- dtd1.L (D-aminoacyl-tRNA deacylase 1 L homeolog)
- dtd2.L (D-tyrosyl-tRNA deacylase 2 (putative) L homeolog)
- iars1.L (isoleucyl-tRNA synthetase 1 L homeolog)
- iars1.S (isoleucyl-tRNA synthetase 1 S homeolog)
- iars2.L (isoleucyl-tRNA synthetase 2, mitochondrial L homeolog)
- lars1.L (leucyl-tRNA synthetase 1 L homeolog)
- lars2.L (leucyl-tRNA synthetase 2 L homeolog)
- vars1.S (valyl-tRNA synthetase 1 S homeolog)
- vars2.L (valyl-tRNA synthetase 2, mitochondrial L homeolog)

Identifier: GO:0002161
Synonyms: aminoacyl-tRNA editing activity
Parent terms: is a carboxylic ester hydrolase activity; is a catalytic activity, acting on a tRNA; is a deacylase activity
Child terms with annotated genes: D-aminoacyl-tRNA deacylase activity (2)
